Organism: Homo sapiens
Source: Harmonizome dataset HMDB Metabolites of Enzymes
Set type: metabolite
Association: protein-metabolite associations by manual literature curation
Measurement: association by literature curation

Genes (34):
APOA1, APOA4, APOA5, APOB, APOC3, APOE, CD36, CEL, CES1, CETP, CPT1A, CPT1B, CPT2, DGAT1, DGAT2, LIPA, LIPC, LIPE, LIPF, LIPG, LPL, MGLL, MOGAT1, MOGAT2, MOGAT3,
MTTP, P4HB, PLB1, PNLIP, PNLIPRP1, PNLIPRP2, PNPLA3, PNPLA4, SLC27A1

Gene list: TG(14:1(9Z)/18:4(6Z,9Z,12Z,15Z)/18:3(9Z,12Z,15Z))
Link: http://www.hmdb.ca/metabolites/HMDB48292
